# Medial amygdalar nucleus, anterodorsal part

Organism: Mus musculus (genes given as human orthologs)
Source: Harmonizome dataset Allen Brain Atlas Adult Mouse Brain Tissue Gene Expression Profiles
Set type: tissue
Association: gene-tissue associations by differential expression of gene across tissues
Measurement: gene expression by in situ hybridization

High expression (481):
CPA3 ALDH3B1 CUZD1 TMEM128 PEX5 PNLIP ODAPH DEUP1 SCN5A CCDC42 TRIQK ZBTB34 RPL21 TECTA PDXP VRK2 PLEC TRHR ADGRL3 DPAGT1 SLC13A5 TMEM39B INO80 PIGM ALOX5
IL17D CCDC25 TAF5L ZSCAN21 TRIM26 TMEM217 ADCY6 IL2RG OTOP3 MTERF1 NPY2R IFT56 NR2E1 CCDC122 MRGPRX2 SDK1 ROR2 CAV3 PIAS4 PSME1 ZSWIM1 PNCK SMC5 TMEM9 MED28
TEKT3 B4GALT2 LYPD5 ZBTB7C IL17A DHCR7 BRINP3 LILRA5 SLC18A1 FLI1 AP3D1 BCLAF1 KLHL5 PLD3 SFXN1 PNMT FLOT1 SLC52A2 GPRASP1 MRPL27 CETN2 MYH4 GNAZ TPMT ARHGAP1
TFR2 FGR MRPL52 DSG1 RAB2A WNT5A KLHL31 SLC22A24 OPN1SW GATA3 PCDHA4 CYB5B GADD45B CSE1L COPS8 FOXO1 NR2F1 RAD54L2 SLC34A2 IL25 KPRP PRKACB ENGASE FGA GLRA3
MSTN ARID4A TIFAB HOXB1 SLC25A43 ERH ARV1 RARS2 NUP160 SLC16A13 EGLN2 MCM4 BPIFB3 TERT XPO7 TSGA10IP CUL1 MTCH1 AK2 CDKN2C LRRC25 RUFY1 MFNG NCAM2 MET
CEP63 TCAF1 VPS51 ASTN1 ARHGEF16 F2RL1 ZGPAT RGCC F8 N4BP2 SLC31A2 MYBPH EYA2 SPIN1 RIOK3 ANKRD2 PRSS46P TRIB2 ALCAM RPS19 CD163 CNNM3 BHLHA15 SLC44A4 TMEM179
PCDH18 MBOAT7 HINFP ARMH1 COMMD5 SACK1F LYZL6 TDRD3 HNF1B EXOC7 IFFO2 SGCE NRSN2 PRR12 MAGED1 SCLY TMEM82 TLR6 ZWINT EIF4ENIF1 GFOD2 RAB11B IAPP PGLYRP3 LGALS4
NYX SUGT1 ZNF507 SYT5 LGALS12 ZNF524 LCK ATP12A ESYT3 MECP2 ZNF502 NUSAP1 DISC1 TADA1 CDH16 POLR2B RNFT1 CLTRN VPS16 UCP2 C10orf90 SGK2 TRNT1 GPR119 ILKAP
COL25A1 E2F2 NRAP HES5 PWWP3B ZNF606 ILF3 ETS2 TMIE DHX30 CCRL2 RUNX1T1 ERBB4 POMGNT2 CCL24 KLHL10 MC4R SPEM1 LCMT1 EXOSC5 MRM2 KAZN SMARCD3 TOMM6 USP30
ILF2 MYF6 PLAGL1 PRR15L SLC25A32 REEP3 TRMT6 AURKC LY6H CD200R1 HENMT1 IL38 SSBP2 NR1I3 CASR NPAS4 ARSI FBXL7 UNC5D CCIN HP1BP3 MRO NEGR1 AURKB CMTM7
GABRB1 IL31RA PARP4 CDH4 NME4 SLC30A8 GPR152 GRIK1 FEM1B MARVELD2 OCLN EEFSEC TNF XPNPEP2 EPS8L1 SGSM1 ADAMTS16 MEAF6 SFSWAP DEFB116 MAGT1 ADAMTS13 SEPTIN14 TMEM215 ZNF483
SLC26A9 DLX4 SLX9 BNC1 ANKMY2 TUBA1B PREPL CSPG4 KDF1 CD209 TOX3 ARHGAP45 GNGT2 KRT76 NCAPH PIWIL1 NOXA1 VASH2 NRXN1 FOXJ3 RCL1 OMA1 UCN3 AP5M1 SLC22A13
IRF7 SMPX TMEM219 HNRNPDL KDM4B NLGN2 INHA LAMB3 MEST CFAP90 GAL3ST4 AKAP3 FAM241B PLEKHA1 AMIGO3 B3GNT1 RAD51AP1 NUAK1 C9orf85 NYAP1 ANAPC13 LENEP LRP5 UMPS RAD54L
NUP88 KLHL36 XIAP DICER1 PCDH19 KCNJ16 TMEM45A APLF PSMD10 RAD54B ALDH18A1 CDH2 ATP2B4 PPP1R3G CPED1 BAMBI PRSS21 CFAP206 NUP210L SLC5A2 PISD C3orf38 CPSF6 SLFNL1 FHL1
LMBR1L RNF133 ZDHHC2 MEA1 MANSC4 MAP3K12 REEP6 CARD11 SLPI EIF2B2 AVEN GABRG2 TMEM116 CD38 PDE6A PQBP1 PLD4 KCTD19 ATP9A RNF2 SLCO4C1 KAT7 SLCO2B1 CBLC N4BP1
GP1BB CLDN6 KDM8 SYTL1 FLVCR2 GABBR1 FIGN HAND1 PATE2 RYBP HYAL3 FCGBP NEO1 CHEK1 PSMC3IP STX2 UBE2H RBM19 OR2T1 NUP58 GET4 SPATA32 CENATAC RLN3 CLEC7A
PNMA8B CBX5 RSPH4A PGRMC1 OTUD6A RAD21 ARMC7 VPS54 GDF2 SEMA3A PABPN1L SPINK1 FNDC3B NIM1K YIPF4 KRT27 PWWP2A SBNO1 ANKRD42 UBE2T KDM4D CHL1 BEX1 SPINT1 MID1IP1
PCDH11X IL18R1 SVOPL FBXO8 ANKRD34A MCOLN2 CXCL13 CCDC159 SEPTIN6 GSTZ1 CCNB1 KLK12 GDF6 ALG5 WFIKKN2 SI SLC22A12 LPIN3 LHX6 AQP7 PICK1 GALR3 SOAT2 TP53INP1 RAB9B
SMAGP NMI COQ8B ERLEC1 TMEFF2 SOX2 KLK5 EXOSC2 CCNB2 BDH2 GALNT11 CFD SETD5 NANOS1 CBX2 NSUN2 WDR6 CNOT1 FAM149B1 RAB27A S100G CEP57L1 WDPCP GPN2 FBXO16
CDH13 MACROD1 ZFP92 RAG1 KCNK10 RBM41

Low expression (594):
COX4I2 CRYGB PNLIPRP1 CFAP97 ASB5 CCL3L3 ODAM OR2B11 MYRFL LARP4 NIPAL1 CFAP74 CCDC18 FUT4 ERC1 BEST1 SNN ZNF519 AMN CALR3 KCP MTHFD1 SNRNP35 LGALS3 ASCC1
GATAD2A ZBTB40 ASPM EHMT1 LYPD4 RFX6 HECW2 SPRR1A MYB PRKRA CLEC5A RABGAP1 CD207 FNIP2 SGO2 NDUFC1 ROS1 FES MRPL34 JRKL ANKK1 CCDC28B NAALADL1 CTRC KAT5
DNAH8 ZDHHC16 CCNL1 TBX3 TRIM6-TRIM34 TSGA10 TSGA13 KIF26A RTN4IP1 PKD1L2 PFN1 LEP STK38L TMEM266 DNMT3A FBXL17 ITPRID1 MSH5 PLAA FSIP2 DHX35 SLC20A1 NUP133 GRM6 WNT6
C5orf63 FTH1 RALB MXD1 SUOX STX11 ZNF652 AARD STIP1 PIN1 RNF222 DAO DCDC1 INTS11 MBD2 BRD7 DAND5 MARCHF11 RIPK2 ARL14EP PRORP TSEN15 SLC16A12 DYTN POLD4
CXCL3 BBS1 BIN3 NDUFA1 ZNF266 QPRT NTRK3 NDUFAF2 MARVELD3 VAMP5 S100A4 SYTL2 STX6 GPBP1L1 GPR179 RUVBL2 TEKTL1 CRKL BLTP3B ABCB8 CHRDL1 MGME1 BRSK2 DDIT3 PEX13
ARHGAP32 FBXO27 MTRFR MOCS3 OSTN UTP3 DKK4 PIGO SLC7A7 ERICH3 MAGEB5 OSGIN2 PHF7 ZBED3 UGCG KNOP1 LSG1 SERINC4 TBX22 PAK1IP1 SLC2A8 CCNDBP1 ZUP1 KLRG1 ACTN2
ADGRD1 PSMB2 SRD5A3 SPEM2 BCAR1 SLC2A2 SPATA31G1 RWDD4 TRIM55 FRY CDHR3 FAM185A TNFRSF10A SLC6A2 RMND5A CKB ATRX CDC25B YIPF1 PSMC2 SOWAHB KRT6B LRIF1 GPR21 FASTKD2
CCDC61 SPEF1 MSH6 CCDC90B STARD5 METTL5 DAXX TYW5 CARMIL1 SDCBP PLEKHS1 SUSD3 SH2D4B PSMA5 UBQLN3 CRACR2B GPR180 HEXIM2 COG5 ZFP1 MRGPRG CDKL1 BACH2 TNFSF14 WDTC1
EXOC4 STK36 TMTC3 TMEM44 NAF1 RD3 TYW3 MUL1 ITGAD PAFAH1B3 RIBC2 HDHD3 BATF2 TBCD MFSD12 ABCB9 AK4 PSMD5 CATSPERD ITGB1BP1 PPTC7 ARID5A WDR20 LCT CSTF1
MED18 GIPC2 ZBTB4 LYPLA1 SEC24A GIMAP4 EYA3 PARPBP CDK5RAP2 XCR1 BLTP3A CDS1 GGA3 EFCC1 NAA50 PSMD13 TMEM184C TMEM74 TBC1D8B SNTB2 TERF2 IL15RA FCHO2 TYMP TTC36
ZNF354B ETFDH PAQR8 ETFB LOC100506944 OCIAD1 ZNF18 KCTD14 SLC5A8 TSPAN11 E2F4 PHF5A ZCCHC3 TSLIG1 DTWD1 PGC DLC1 MAP3K8 SPTSSB KCNMB1 DSTN ZSWIM5 BAZ2A EIF1B DHDDS
DNAH6 CENPH CTLA4 TRMT61A DVL3 PDE8A NXPE3 LTC4S MIPOL1 INPP5J PMM1 RECQL5 C10orf71 ATP6V1H NRBP1 GBF1 CDAN1 IL11RA SCAPER RHOJ H3C15 NDUFAF8 BYSL MAPK1IP1L ZC4H2
DGUOK NREP ZNF182 GPR158 PTX4 KBTBD2 SLC35F4 CHST14 TMPRSS5 CD3G MVB12B SGPL1 CCDC97 B9D1 DNAAF6 CAVIN4 ING3 REPS2 CFAP300 MRPL47 CYTH1 UBE2D1 GFOD1 SLC15A3 ARSJ
C2orf42 SPTLC3 RHPN1 PLXDC1 C4orf17 TMEM126B ITFG2 PLA2G1B MAPKAPK3 TRAPPC11 PSMF1 FAM219B SERPINB4 CLEC10A DDX19A ZFTRAF1 GINS3 KAT8 LLGL1 TMEM154 EGFL8 BDP1 IHO1 CHCHD1 ACVR1
REG3A IGSF23 KCNJ8 MROH1 SLC12A4 TCP11L1 FYTTD1 CCDC138 OTOP2 TAF12 AUH NINJ2 AK9 LAMTOR3 TUBGCP6 FPGT SNPH PIGH LMF1 C8G NOXRED1 PLAC8L1 UBE2U HPSE2 TRIM8
SMC2 ZNF407 NEU1 RNF103 VPS36 NIPSNAP1 SUCLG1 PHB1 MVB12A RALGAPA1 DAP3 CEL SERPINB2 SMARCD2 CDC26 SHCBP1 DMXL1 LOC102723899 TMEM150C MIEF2 UBL4B MRPL16 BEAN1 BMAL1 MAP4K4
ZNF395 MALL CYTH3 ZW10 UBE3C RFX7 PIERCE1 PAK1 ATP5MF-PTCD1 ZYX NUS1 ZNF687 PCNX3 KLC4 RNF19B GREM1 TEX264 FARP1 BORCS5 ASB13 AKR1B1 ABHD10 BICD1 BRD10 TMEM229A
TRPM5 THOC5 TTLL5 TIMD4 PPM1K LATS2 C8orf76 ADRA2B PCID2 ACOXL CHST4 G6PD SPX GFRAL OGFOD2 PDCD6 BRPF3 KRT222 HAO2 SH2D1B KLHL34 OXA1L VRTN IGF1R C10orf88
ADPRM PHYKPL NME6 IL1R2 CASP9 ASPNAT SKIC3 AZIN2 BRPF1 TMEM231 TLK1 FCRLA FSHR HERC3 LSP1 PIGG KRT84 PLA2G4F RHOA SLC25A37 RNF41 B3GAT3 LRRC8C SLC36A1 ABHD14A
RASA2 KIAA0232 POLR3A SEMA7A RORA CTSK C22orf23 ZFP62 TSACC RNF220 VEPH1 NUDT19 LOC100507656 MIA3 APBB2 RAF1 UROD NDUFAF5 FAM53C ENPEP ACP6 ITGB3 RXYLT1 LDLRAD4 EXOC5
INHBB COL27A1 ZNF790 ASAP1 OSBPL1A PREX2 INTS12 BCLAF3 PMS2 COX4I1 ACSS2 UMODL1 NUP98 PJVK CDH12 SKP2 PSME3IP1 HIPK1 INSIG2 GEMIN7 PDE12 NMNAT1 ABCC6 TEX44 CDR2L
TSHR PIGC CEP126 COX7B BCAS2 INTU PCDHGA2 CEP164 FBXO21 TVP23A AGPAT3 DOK1 RAB33A CNN3 LPCAT1 NPLOC4 PIKFYVE CRYZ RALGPS1 PEX26 FAM110D STRBP TVP23B LETM2 SSH1
SP1 SLC24A2 NAP1L3 ZNF711 TMEM132C RBM15 PUSL1 IGSF9B MIER3 LDAH CIMIP6 AQP9 MVP SLC16A1 SIRT4 CENPO PMEPA1 C16orf86 ADRA2C ABCA6 MAP3K11 PSMC3 ZBTB35 ACBD5 FGF18
DPM2 SNX13 C18orf54 WNT8B SELENOI APCS DDX1 GALNT9 NUP210 MRPS28 NDUFA7 ZNF707 LAMTOR2 FRMPD4 B3GNT7 SLC7A10 OR52B4 RALGAPA2 SMOX
